Phenotype: abnormal coronary vessel morphology
Species: Mus musculus
Database: Mouse Genome Informatics, Mammalian Phenotype annotations of single-gene genotypes
Description: any structural anomaly of any of the arteries or veins that supply blood to the heart or return blood from the heart muscles to the circulation
Identifier: MP:0010551
Synonyms: abnormal coronary vasculature
Parent terms: is a abnormal heart morphology
Child terms with annotated genes: abnormal coronary artery morphology (38); abnormal coronary sinus morphology (18); abnormal coronary vein morphology (2); absent coronary vessels (4)

Genes whose perturbation gives this phenotype (16):
- Dync2h1 (dynein cytoplasmic 2 heavy chain 1): Dync2h1<b2b414Clo>/Dync2h1<b2b414Clo>
- Thbs4 (thrombospondin 4): Thbs4<tm1Dgen>/Thbs4<tm1Dgen> PMID:22362893
- Gpc3 (glypican 3): Gpc3<tm1Snd>/Y PMID:19733558
- Vegfa (vascular endothelial growth factor A): Vegfa<tm1Pec>/Vegfa<tm1Pec> PMID:12539040; Vegfa<tm1.1Nagy>/Vegfa<tm1.1Nagy> PMID:10952892
- Pdgfb (platelet derived growth factor subunit B): Pdgfb<tm1Cbet>/Pdgfb<tm1Cbet> PMID:7958863
- Speg (SPEG complex locus): Speg<tm1Mkap>/Speg<tm1Mkap> PMID:19118250
- Zfpm2 (zinc finger protein, multitype 2): Zfpm2<lil>/Zfpm2<lil> PMID:16103912
- Jarid2 (jumonji and AT-rich interaction domain containing 2): Jarid2<Gt(ROSA)1Gel>/Jarid2<Gt(ROSA)1Gel> PMID:10807864
- Plekhg5 (pleckstrin homology and RhoGEF domain containing G5): Plekhg5<tm1.1Jbar>/Plekhg5<tm1.1Jbar> PMID:18757825
- Smad6 (SMAD family member 6): Smad6<tm1Glvn>/Smad6<tm1Glvn> PMID:10655064
- Lbx1 (ladybird homeobox 1): Lbx1<tm1Thbr>/Lbx1<tm1Thbr> PMID:12522123
- Gja1 (gap junction protein, alpha 1): Gja1<W45X>/Gja1<W45X> PMID:15548583
- Nrp1 (neuropilin 1): Nrp1<tm1.1Izac>/Nrp1<tm1.1Izac> PMID:24401374
- Tbx18 (T-box18): Tbx18<tm1.1Mwmy>/Tbx18<tm1.1Mwmy> PMID:24016759
- Itga4 (integrin alpha 4): Itga4<tm1Hyn>/Itga4<tm1Hyn> PMID:7539359
- Bcas3 (BCAS3 microtubule associated cell migration factor): Bcas3<tm1.1Msin>/Bcas3<tm1.1Msin> PMID:29618843

Further genes annotated to more specific terms (53):
Tgfbr1, Fas, Ltbp1, Ahr, Slc5a7, Sgcd, Anks6, Mgrn1, Rrm2b, Arid2, Hspg2, b2b1709Clo, Myh10, b2b191Clo, Tgfbr2, Ryr1, Atp11a, Pdpn, Zmynd11, Hectd1, Setd5, Gata4, b2b134Clo, Sox4, Cog6,
Pitx2, Actn4, b2b1723Clo, Tdg, Smarca4, vsd, b2b1298Clo, Sptbn1, Prmt7, Dnaaf4, b2b386.1Clo, tga, Megf8, Cyp2c23, Sufu, Adm, Enpp1, Cmip, Plxnd1, Syt1, 1700067K01Rik, Ift88, Rpgrip1l, b2b773Clo, Traf6,
Coro1c, Nat8f5, Hexim1
